membrane disassembly (GO:0030397)
Homo sapiens, miEAA, GO Annotations indirect mature

microRNAs (90):
hsa-miR-1180-5p, hsa-miR-1207-3p, hsa-miR-1236-3p, hsa-miR-1267, hsa-miR-129-5p, hsa-miR-1303, hsa-miR-1304-3p, hsa-miR-1305, hsa-miR-147a, hsa-miR-150-5p, hsa-miR-1827, hsa-miR-186-3p, hsa-miR-1910-3p, hsa-miR-223-5p, hsa-miR-2467-3p, hsa-miR-30a-3p, hsa-miR-30d-3p, hsa-miR-30e-3p, hsa-miR-3131, hsa-miR-3160-5p, hsa-miR-3166, hsa-miR-3190-5p, hsa-miR-335-3p, hsa-miR-3612, hsa-miR-3652,
hsa-miR-3664-5p, hsa-miR-3667-3p, hsa-miR-367-5p, hsa-miR-3672, hsa-miR-3675-3p, hsa-miR-377-5p, hsa-miR-3926, hsa-miR-4257, hsa-miR-4423-5p, hsa-miR-4430, hsa-miR-4514, hsa-miR-4524a-3p, hsa-miR-455-3p, hsa-miR-4639-3p, hsa-miR-4659a-3p, hsa-miR-4659b-3p, hsa-miR-4661-5p, hsa-miR-4662a-5p, hsa-miR-4684-5p, hsa-miR-4692, hsa-miR-4695-5p, hsa-miR-4750-3p, hsa-miR-4753-3p, hsa-miR-4768-5p, hsa-miR-4797-5p,
hsa-miR-5007-5p, hsa-miR-500a-3p, hsa-miR-5010-3p, hsa-miR-5089-5p, hsa-miR-512-5p, hsa-miR-548c-3p, hsa-miR-548m, hsa-miR-548s, hsa-miR-5692a, hsa-miR-574-5p, hsa-miR-6086, hsa-miR-611, hsa-miR-619-5p, hsa-miR-622, hsa-miR-650, hsa-miR-6501-5p, hsa-miR-6506-5p, hsa-miR-6511a-5p, hsa-miR-6515-3p, hsa-miR-6516-5p, hsa-miR-665, hsa-miR-6734-3p, hsa-miR-6787-3p, hsa-miR-6794-3p, hsa-miR-6800-3p,
hsa-miR-6804-3p, hsa-miR-6809-3p, hsa-miR-6818-5p, hsa-miR-6823-3p, hsa-miR-6832-3p, hsa-miR-6833-3p, hsa-miR-6840-3p, hsa-miR-6844, hsa-miR-6864-3p, hsa-miR-6867-5p, hsa-miR-6885-3p, hsa-miR-7114-3p, hsa-miR-744-3p, hsa-miR-8055, hsa-miR-8083
